Organism: Homo sapiens
Source: TransmiR v3, ChIP-seq

Level 1: binding at a predicted promoter (387):
hsa-mir-619, hsa-mir-330, hsa-mir-12126, hsa-mir-623, hsa-mir-649, hsa-mir-302c, hsa-mir-6513, hsa-mir-8059, hsa-mir-4695, hsa-mir-6129, hsa-mir-10395, hsa-mir-3913-1, hsa-mir-7-1, hsa-mir-568, hsa-mir-4539, hsa-mir-141, hsa-mir-1273h, hsa-mir-3941, hsa-mir-6828, hsa-mir-3927, hsa-mir-4511, hsa-mir-4803, hsa-mir-4513, hsa-mir-4437, hsa-mir-6746,
hsa-mir-452, hsa-mir-564, hsa-mir-4455, hsa-mir-4640, hsa-mir-4317, hsa-mir-6843, hsa-mir-595, hsa-mir-4278, hsa-mir-1303, hsa-mir-3652, hsa-mir-323b, hsa-mir-5191, hsa-mir-6875, hsa-mir-7156, hsa-mir-3137, hsa-mir-4688, hsa-mir-3145, hsa-mir-603, hsa-mir-563, hsa-mir-4802, hsa-mir-1301, hsa-mir-5696, hsa-mir-4659b, hsa-mir-4503, hsa-mir-3124,
hsa-mir-6511a-2, hsa-mir-466, hsa-mir-6829, hsa-mir-3675, hsa-mir-200b, hsa-mir-6778, hsa-mir-4321, hsa-mir-3664, hsa-mir-200c, hsa-mir-548d-2, hsa-mir-342, hsa-mir-1277, hsa-mir-4772, hsa-mir-4674, hsa-mir-3074, hsa-mir-28, hsa-mir-4736, hsa-mir-4728, hsa-mir-302b, hsa-mir-302d, hsa-mir-7151, hsa-mir-4470, hsa-mir-302a, hsa-mir-5186, hsa-mir-128-1,
hsa-mir-4732, hsa-mir-5690, hsa-mir-6499, hsa-mir-450a-1, hsa-mir-23a, hsa-mir-3180-1, hsa-mir-4489, hsa-mir-3180-5, hsa-mir-7976, hsa-mir-4537, hsa-mir-548o, hsa-mir-4526, hsa-mir-7161, hsa-mir-1225, hsa-mir-8066, hsa-mir-6126, hsa-mir-636, hsa-mir-1255b-2, hsa-mir-3135a, hsa-mir-196a-1, hsa-mir-6762, hsa-mir-6800, hsa-mir-3154, hsa-mir-4276, hsa-mir-759,
hsa-mir-548v, hsa-mir-181b-2, hsa-mir-652, hsa-mir-6883, hsa-mir-4505, hsa-let-7g, hsa-mir-3198-2, hsa-mir-4309, hsa-mir-1184-3, hsa-mir-10393, hsa-mir-6819, hsa-mir-3143, hsa-mir-877, hsa-mir-5194, hsa-mir-1226, hsa-mir-711, hsa-mir-5197, hsa-mir-548ac, hsa-mir-4635, hsa-mir-4794, hsa-mir-4696, hsa-mir-4422, hsa-mir-548u, hsa-mir-6847, hsa-mir-548b,
hsa-mir-8082, hsa-mir-4279, hsa-mir-5702, hsa-mir-7844, hsa-mir-4708, hsa-mir-4763, hsa-mir-5010, hsa-mir-3159, hsa-mir-7152, hsa-mir-12136, hsa-mir-4731, hsa-mir-1234, hsa-let-7a-3, hsa-mir-320e, hsa-mir-4457, hsa-mir-4518, hsa-mir-10396a, hsa-mir-4252, hsa-mir-224, hsa-mir-6786, hsa-mir-1537, hsa-mir-6892, hsa-mir-4507, hsa-mir-211, hsa-mir-6838,
hsa-mir-548at, hsa-mir-4486, hsa-mir-6741, hsa-mir-1231, hsa-mir-6849, hsa-mir-7854, hsa-mir-6880, hsa-mir-1293, hsa-mir-4480, hsa-mir-1184-1, hsa-mir-4538, hsa-mir-620, hsa-mir-1255a, hsa-mir-221, hsa-mir-6090, hsa-mir-185, hsa-mir-5187, hsa-mir-4673, hsa-mir-99a, hsa-mir-6777, hsa-mir-3166, hsa-mir-1256, hsa-mir-760, hsa-mir-6788, hsa-mir-199b,
hsa-mir-6734, hsa-mir-5703, hsa-mir-5190, hsa-mir-4710, hsa-mir-6772, hsa-mir-5093, hsa-mir-626, hsa-mir-181d, hsa-mir-6825, hsa-mir-606, hsa-mir-6794, hsa-mir-3657, hsa-mir-1976, hsa-mir-5003, hsa-mir-151a, hsa-mir-3925, hsa-mir-6859-2, hsa-mir-3978, hsa-mir-6731, hsa-mir-1184-2, hsa-mir-944, hsa-mir-6132, hsa-mir-6770-2, hsa-mir-107, hsa-mir-3681,
hsa-mir-7704, hsa-mir-6071, hsa-mir-4477a, hsa-mir-153-2, hsa-mir-939, hsa-mir-3150b, hsa-mir-3619, hsa-mir-3180-4, hsa-mir-1258, hsa-mir-1245b, hsa-let-7c, hsa-mir-6832, hsa-mir-1229, hsa-mir-1271, hsa-mir-4776-2, hsa-mir-326, hsa-mir-3622a, hsa-mir-29c, hsa-mir-367, hsa-mir-3934, hsa-mir-4261, hsa-mir-4725, hsa-mir-7973-2, hsa-mir-629, hsa-mir-422a,
hsa-mir-3200, hsa-mir-3122, hsa-mir-561, hsa-mir-668, hsa-mir-4496, hsa-mir-4465, hsa-mir-4665, hsa-mir-451a, hsa-mir-548h-2, hsa-mir-24-2, hsa-mir-935, hsa-mir-6814, hsa-mir-548e, hsa-mir-6853, hsa-mir-6859-1, hsa-mir-1243, hsa-mir-6529, hsa-mir-5589, hsa-mir-3615, hsa-mir-5087, hsa-mir-885, hsa-mir-6886, hsa-mir-7155, hsa-mir-4672, hsa-mir-6738,
hsa-mir-3155a, hsa-mir-7846, hsa-mir-124-3, hsa-mir-5707, hsa-mir-450b, hsa-mir-548aa-2, hsa-mir-450a-2, hsa-mir-4257, hsa-mir-648, hsa-mir-8079, hsa-mir-4514, hsa-mir-4734, hsa-mir-4284, hsa-mir-181c, hsa-mir-4648, hsa-mir-11401, hsa-mir-4787, hsa-mir-1305, hsa-mir-9986, hsa-mir-4656, hsa-mir-6757, hsa-mir-125b-1, hsa-mir-4726, hsa-mir-6775, hsa-mir-6504,
hsa-mir-3688-2, hsa-mir-7159, hsa-mir-6510, hsa-mir-6767, hsa-mir-3975, hsa-mir-12121, hsa-mir-335, hsa-mir-4632, hsa-mir-4800, hsa-mir-556, hsa-mir-139, hsa-mir-7849, hsa-mir-125b-2, hsa-mir-4645, hsa-mir-4289, hsa-mir-6084, hsa-mir-4425, hsa-mir-12118, hsa-mir-144, hsa-mir-4477b, hsa-mir-6756, hsa-mir-6077, hsa-mir-542, hsa-mir-9898, hsa-mir-5684,
hsa-mir-548s, hsa-mir-222, hsa-mir-487a, hsa-mir-12127, hsa-mir-1302-8, hsa-mir-6782, hsa-mir-1302-10, hsa-mir-151b, hsa-mir-3686, hsa-mir-4484, hsa-mir-4638, hsa-mir-6860, hsa-mir-551a, hsa-mir-4493, hsa-mir-3148, hsa-mir-663a, hsa-mir-382, hsa-mir-4745, hsa-mir-149, hsa-mir-4256, hsa-mir-12119, hsa-mir-6730, hsa-mir-22, hsa-mir-7850, hsa-mir-6740,
hsa-mir-4516, hsa-let-7b, hsa-mir-4776-1, hsa-mir-4259, hsa-mir-6882, hsa-mir-4782, hsa-mir-3648-2, hsa-mir-6787, hsa-mir-4751, hsa-mir-3180-3, hsa-mir-6124, hsa-mir-1296, hsa-mir-3926-2, hsa-mir-3193, hsa-mir-4280, hsa-mir-6876, hsa-mir-1290, hsa-mir-1470, hsa-mir-33b, hsa-mir-29b-2, hsa-mir-3614, hsa-mir-27a, hsa-mir-661, hsa-mir-3150a, hsa-mir-577,
hsa-mir-6780a, hsa-mir-4260, hsa-mir-30a, hsa-mir-3660, hsa-mir-4439, hsa-mir-613, hsa-mir-200a, hsa-mir-4429, hsa-mir-3132, hsa-mir-4654, hsa-mir-4298, hsa-mir-4265, hsa-mir-5700, hsa-mir-612, hsa-mir-10526, hsa-mir-12128, hsa-mir-5196, hsa-mir-492, hsa-mir-3183, hsa-mir-365b, hsa-mir-485, hsa-mir-7852, hsa-mir-4254, hsa-mir-4796, hsa-mir-8089,
hsa-mir-429, hsa-mir-5584, hsa-mir-4793, hsa-mir-181a-2, hsa-mir-6080, hsa-mir-4669, hsa-mir-4678, hsa-mir-6863, hsa-mir-6796, hsa-mir-3180-2, hsa-mir-134, hsa-mir-5004

Level 2: binding at a promoter supported by high-throughput data (160):
hsa-mir-6511a-1, hsa-mir-4515, hsa-mir-6511b-2, hsa-mir-8072, hsa-mir-6810, hsa-mir-6506, hsa-mir-5088, hsa-mir-7974, hsa-mir-1908, hsa-mir-5094, hsa-mir-4775, hsa-mir-611, hsa-mir-6505, hsa-mir-6859-3, hsa-mir-1287, hsa-mir-6831, hsa-mir-589, hsa-mir-4653, hsa-mir-486-1, hsa-mir-3192, hsa-mir-4263, hsa-mir-3152, hsa-mir-3142, hsa-mir-6871, hsa-mir-6797,
hsa-mir-4677, hsa-mir-6835, hsa-mir-33a, hsa-mir-378d-2, hsa-mir-614, hsa-mir-4651, hsa-mir-30e, hsa-mir-4738, hsa-mir-3115, hsa-mir-4451, hsa-mir-4485, hsa-mir-6770-1, hsa-mir-4450, hsa-mir-6812, hsa-mir-586, hsa-mir-1266, hsa-mir-4777, hsa-mir-4641, hsa-mir-6516, hsa-mir-4723, hsa-mir-3909, hsa-mir-3680-2, hsa-mir-30d, hsa-mir-301b, hsa-mir-6802,
hsa-mir-624, hsa-mir-4506, hsa-mir-554, hsa-mir-6806, hsa-mir-4435-2, hsa-mir-6877, hsa-mir-5692b, hsa-mir-4647, hsa-mir-6514, hsa-mir-5091, hsa-mir-4642, hsa-mir-3910-2, hsa-let-7a-2, hsa-mir-4436b-1, hsa-mir-664a, hsa-mir-548ah, hsa-mir-3189, hsa-mir-6878, hsa-mir-6866, hsa-mir-600, hsa-mir-6873, hsa-mir-1915, hsa-mir-6822, hsa-mir-4523, hsa-mir-4657,
hsa-mir-1289-1, hsa-mir-3128, hsa-mir-6766, hsa-mir-6836, hsa-mir-5001, hsa-mir-6511b-1, hsa-mir-30c-1, hsa-mir-3677, hsa-mir-214, hsa-mir-3173, hsa-mir-4435-1, hsa-mir-548d-1, hsa-mir-6744, hsa-mir-140, hsa-mir-3917, hsa-mir-6754, hsa-mir-4758, hsa-mir-3153, hsa-mir-101-2, hsa-mir-4304, hsa-mir-4639, hsa-mir-30b, hsa-mir-6770-3, hsa-mir-126, hsa-mir-3605,
hsa-mir-484, hsa-mir-3915, hsa-mir-625, hsa-mir-5009, hsa-mir-4666a, hsa-mir-6834, hsa-mir-3134, hsa-mir-6803, hsa-mir-3130-2, hsa-mir-340, hsa-let-7e, hsa-mir-324, hsa-mir-4750, hsa-mir-5697, hsa-mir-7111, hsa-mir-590, hsa-mir-6791, hsa-mir-6075, hsa-mir-1302-5, hsa-mir-6840, hsa-mir-21, hsa-mir-4769, hsa-mir-100, hsa-mir-4765, hsa-mir-199a-1,
hsa-mir-6737, hsa-mir-583, hsa-mir-3667, hsa-mir-6816, hsa-mir-3120, hsa-mir-548f-5, hsa-mir-125a, hsa-mir-99b, hsa-mir-4685, hsa-mir-3679, hsa-mir-940, hsa-mir-3146, hsa-mir-1278, hsa-mir-3916, hsa-mir-7847, hsa-mir-933, hsa-mir-1238, hsa-mir-6884, hsa-mir-146a, hsa-mir-6515, hsa-mir-6827, hsa-mir-571, hsa-mir-1304, hsa-mir-4655, hsa-mir-199a-2,
hsa-mir-4448, hsa-mir-3680-1, hsa-mir-6759, hsa-mir-6804, hsa-mir-130b, hsa-mir-3178, hsa-mir-4310, hsa-mir-4727, hsa-mir-582, hsa-mir-6735

Transcription factor: NFIC (nuclear factor I C)
